nut
Homo sapiens, Harmonizome dataset GeneRIF Biological Term Annotations

Set type: biological term
Association: gene-biological term associations from literature-supported statements describing functions of genes
Measurement: association by literature curation

Genes (13):
BRD4, CDKN2A, EGFR, ENPP3, FANCG, GC, GSTM1, IL6, MIR23A, NSD3, NUTM1, SLC36A1, STAT6
